# C5-methylcytidine-containing RNA binding (GO:0062153)

Organism: Mus musculus
Source: miEAA, GO Annotations indirect mature

microRNAs (10):
mmu-miR-129-5p, mmu-miR-149-5p, mmu-miR-1896, mmu-miR-3064-5p, mmu-miR-3085-3p, mmu-miR-3087-3p, mmu-miR-3470b, mmu-miR-465a-5p, mmu-miR-465b-5p, mmu-miR-465c-5p
